MP:0004937 dilated heart
Mus musculus, Enrichr library MGI Mammalian Phenotype 2017

Set type: genes associated with a phenotype

Genes (23):
Abi1, Ace, Arid3b, Csnk2a1, Dnm1l, Fkbp1a, Flna, G6pdx, Hand1, Hsd17b7, Igf2r, Klf15, Lias, Lmod2, Mir1a-2, Nox4, Pak4, Speg, Sptan1, Srd5a3, Tnnt2, Ubp1, Wasl
